# Fras1

Organism: Mus musculus
Source: miEAA, miRTarBase mature

microRNAs (5):
mmu-miR-340-5p mmu-let-7b-5p mmu-miR-297a-5p mmu-miR-425-5p mmu-miR-758-3p
